acetate kinase activity
Pseudomonas aeruginosa PAO1, Gene Ontology annotations

Catalysis of the reaction: ATP + acetate = ADP + acetyl phosphate.

Identifier: GO:0008776
Parent terms: is a kinase activity; is a phosphotransferase activity, carboxyl group as acceptor
Aspect: molecular function
Evidence codes: IBA biological aspect of ancestor; IEA electronic annotation

Genes annotated directly (1):
- ackA (acetate kinase): enables, IEA; IBA
